Organism: Mus musculus
Source: miEAA, miRBase Seed family mature

microRNAs (1):
- mmu-miR-6969-5p

microRNA set: AGCAGAG
